lethal brain and heart developmental defects
Homo sapiens, GenCC gene-disease validity submissions

Identifier: MONDO:0035581

Genes (1):
- SIRT6 (sirtuin 6): supportive (autosomal recessive, Orphanet) PMID:29555651
